# fibroblast proliferation (GO:0048144)

Organism: Mus musculus
Source: miEAA, GO Annotations indirect mature

microRNAs (113):
mmu-let-7a-5p, mmu-let-7e-5p, mmu-miR-103-3p, mmu-miR-106a-5p, mmu-miR-106b-5p, mmu-miR-10a-5p, mmu-miR-10b-5p, mmu-miR-1187, mmu-miR-1195, mmu-miR-1198-5p, mmu-miR-1199-5p, mmu-miR-125b-1-3p, mmu-miR-1264-3p, mmu-miR-128-3p, mmu-miR-129-1-3p, mmu-miR-129-2-3p, mmu-miR-129-5p, mmu-miR-136-5p, mmu-miR-137-3p, mmu-miR-138-5p, mmu-miR-139-5p, mmu-miR-142a-3p, mmu-miR-146a-3p, mmu-miR-146a-5p, mmu-miR-149-5p,
mmu-miR-150-5p, mmu-miR-155-5p, mmu-miR-15a-5p, mmu-miR-17-5p, mmu-miR-181a-5p, mmu-miR-185-5p, mmu-miR-1896, mmu-miR-190a-5p, mmu-miR-1912-3p, mmu-miR-1933-3p, mmu-miR-1933-5p, mmu-miR-1943-5p, mmu-miR-1955-5p, mmu-miR-1960, mmu-miR-1968-5p, mmu-miR-196a-5p, mmu-miR-19b-3p, mmu-miR-203-3p, mmu-miR-20a-5p, mmu-miR-20b-5p, mmu-miR-216a-5p, mmu-miR-216b-5p, mmu-miR-223-3p, mmu-miR-24-3p, mmu-miR-297a-5p,
mmu-miR-297b-5p, mmu-miR-297c-5p, mmu-miR-29a-3p, mmu-miR-29b-3p, mmu-miR-301b-3p, mmu-miR-3059-5p, mmu-miR-3065-5p, mmu-miR-3071-5p, mmu-miR-3074-2-3p, mmu-miR-3082-5p, mmu-miR-3087-3p, mmu-miR-3089-5p, mmu-miR-3090-3p, mmu-miR-3091-5p, mmu-miR-30e-5p, mmu-miR-31-5p, mmu-miR-3102-3p, mmu-miR-3102-5p, mmu-miR-3112-5p, mmu-miR-324-3p, mmu-miR-328-3p, mmu-miR-33-5p, mmu-miR-339-5p, mmu-miR-340-5p, mmu-miR-346-5p,
mmu-miR-3470b, mmu-miR-3473a, mmu-miR-34b-5p, mmu-miR-376b-3p, mmu-miR-425-5p, mmu-miR-431-5p, mmu-miR-466a-5p, mmu-miR-466d-5p, mmu-miR-466e-5p, mmu-miR-466i-3p, mmu-miR-466i-5p, mmu-miR-466k, mmu-miR-466l-5p, mmu-miR-466p-5p, mmu-miR-466q, mmu-miR-467c-5p, mmu-miR-467d-5p, mmu-miR-504-5p, mmu-miR-5108, mmu-miR-511-3p, mmu-miR-5113, mmu-miR-5127, mmu-miR-5135, mmu-miR-539-5p, mmu-miR-541-5p,
mmu-miR-665-3p, mmu-miR-669e-5p, mmu-miR-677-5p, mmu-miR-686, mmu-miR-693-5p, mmu-miR-694, mmu-miR-706, mmu-miR-758-3p, mmu-miR-760-3p, mmu-miR-7b-5p, mmu-miR-882, mmu-miR-9-5p, mmu-miR-93-5p
